Organism: Homo sapiens
Source: miEAA, GO Annotations indirect mature

microRNAs (469):
hsa-miR-659-3p, hsa-miR-548aq-3p, hsa-miR-7515, hsa-miR-2115-5p, hsa-miR-548d-3p, hsa-miR-4524a-3p, hsa-miR-7110-5p, hsa-miR-6715b-5p, hsa-miR-6866-5p, hsa-miR-4731-3p, hsa-miR-548ae-3p, hsa-miR-5011-5p, hsa-miR-500b-3p, hsa-miR-218-5p, hsa-miR-362-3p, hsa-miR-4430, hsa-miR-125b-5p, hsa-miR-153-5p, hsa-miR-567, hsa-miR-4252, hsa-miR-5589-5p, hsa-miR-4749-5p, hsa-miR-874-5p, hsa-miR-301b-3p, hsa-miR-4672,
hsa-miR-4428, hsa-miR-877-5p, hsa-miR-196a-5p, hsa-let-7i-5p, hsa-miR-342-3p, hsa-miR-3714, hsa-miR-329-3p, hsa-miR-216b-3p, hsa-miR-3941, hsa-miR-6077, hsa-miR-7854-3p, hsa-miR-6780a-5p, hsa-miR-6873-5p, hsa-miR-4488, hsa-miR-582-3p, hsa-miR-125a-5p, hsa-miR-149-3p, hsa-miR-650, hsa-miR-377-3p, hsa-miR-6736-3p, hsa-miR-1539, hsa-miR-7843-3p, hsa-miR-6738-5p, hsa-miR-6807-5p, hsa-miR-1321,
hsa-miR-320a-3p, hsa-miR-605-5p, hsa-miR-296-3p, hsa-miR-3149, hsa-miR-149-5p, hsa-miR-30d-5p, hsa-miR-4516, hsa-miR-4306, hsa-miR-148b-5p, hsa-miR-200c-3p, hsa-miR-4721, hsa-miR-548h-3p, hsa-miR-6790-3p, hsa-miR-4690-5p, hsa-miR-6127, hsa-miR-6838-5p, hsa-miR-373-3p, hsa-miR-1914-3p, hsa-miR-520d-3p, hsa-miR-6857-5p, hsa-miR-129-5p, hsa-miR-7106-3p, hsa-miR-4438, hsa-miR-1273h-5p, hsa-miR-195-5p,
hsa-miR-3606-3p, hsa-miR-4500, hsa-miR-335-5p, hsa-miR-548am-3p, hsa-miR-4257, hsa-miR-466, hsa-miR-3912-5p, hsa-miR-7706, hsa-miR-6506-5p, hsa-miR-4679, hsa-miR-324-3p, hsa-miR-744-5p, hsa-miR-3115, hsa-miR-20a-5p, hsa-miR-548x-3p, hsa-miR-192-5p, hsa-miR-605-3p, hsa-miR-520c-3p, hsa-miR-7111-5p, hsa-miR-513a-3p, hsa-miR-30e-5p, hsa-miR-450b-3p, hsa-miR-338-5p, hsa-miR-7151-3p, hsa-miR-99a-3p,
hsa-miR-6131, hsa-miR-6516-5p, hsa-miR-6511a-5p, hsa-miR-619-5p, hsa-miR-6086, hsa-miR-302c-3p, hsa-miR-455-3p, hsa-miR-4271, hsa-miR-490-3p, hsa-miR-6130, hsa-miR-1291, hsa-miR-101-5p, hsa-miR-302d-3p, hsa-miR-6874-3p, hsa-miR-125b-2-3p, hsa-miR-3180-3p, hsa-miR-4450, hsa-miR-3196, hsa-miR-8485, hsa-miR-300, hsa-miR-4678, hsa-miR-3192-5p, hsa-miR-6848-3p, hsa-miR-3188, hsa-miR-4731-5p,
hsa-let-7c-5p, hsa-miR-6780b-5p, hsa-miR-4747-5p, hsa-miR-3689c, hsa-miR-5186, hsa-miR-4524a-5p, hsa-miR-6870-5p, hsa-miR-196a-3p, hsa-miR-491-5p, hsa-miR-6720-5p, hsa-miR-346, hsa-miR-6883-5p, hsa-miR-6872-3p, hsa-miR-6794-5p, hsa-miR-1247-3p, hsa-miR-92b-3p, hsa-miR-4739, hsa-miR-3165, hsa-miR-4745-5p, hsa-miR-302a-5p, hsa-miR-3689a-3p, hsa-miR-5703, hsa-miR-6501-5p, hsa-miR-503-5p, hsa-miR-4741,
hsa-miR-7162-5p, hsa-miR-223-5p, hsa-miR-146a-5p, hsa-miR-4481, hsa-miR-16-1-3p, hsa-miR-1324, hsa-miR-595, hsa-miR-548ah-3p, hsa-miR-17-5p, hsa-miR-1827, hsa-miR-95-5p, hsa-miR-4659a-3p, hsa-miR-320e, hsa-miR-4666a-3p, hsa-miR-1910-3p, hsa-miR-6880-5p, hsa-miR-15b-5p, hsa-miR-297, hsa-miR-92a-3p, hsa-miR-4713-3p, hsa-miR-3191-3p, hsa-miR-6806-3p, hsa-miR-7850-5p, hsa-miR-4756-5p, hsa-miR-6821-3p,
hsa-miR-6766-5p, hsa-miR-6795-5p, hsa-miR-372-3p, hsa-miR-4524b-5p, hsa-miR-7-5p, hsa-miR-5699-5p, hsa-miR-3677-5p, hsa-miR-106a-5p, hsa-miR-630, hsa-miR-625-5p, hsa-miR-3689d, hsa-let-7e-5p, hsa-miR-6133, hsa-miR-627-5p, hsa-miR-30a-5p, hsa-miR-593-5p, hsa-miR-6859-5p, hsa-miR-4258, hsa-miR-4638-5p, hsa-miR-5089-5p, hsa-miR-4423-5p, hsa-miR-5586-5p, hsa-miR-548bb-3p, hsa-miR-6075, hsa-miR-22-5p,
hsa-miR-3135b, hsa-miR-548az-5p, hsa-miR-3675-5p, hsa-miR-6512-3p, hsa-miR-3074-5p, hsa-miR-4635, hsa-miR-5196-5p, hsa-miR-367-5p, hsa-miR-744-3p, hsa-miR-608, hsa-miR-181a-5p, hsa-miR-190a-3p, hsa-miR-646, hsa-miR-8071, hsa-miR-8073, hsa-miR-5680, hsa-miR-99b-3p, hsa-let-7a-5p, hsa-miR-6760-5p, hsa-miR-145-5p, hsa-miR-6756-5p, hsa-miR-6816-5p, hsa-miR-4692, hsa-miR-4514, hsa-miR-215-5p,
hsa-miR-3193, hsa-miR-106b-5p, hsa-miR-4655-3p, hsa-miR-769-3p, hsa-miR-185-5p, hsa-miR-449b-3p, hsa-miR-324-5p, hsa-miR-3160-3p, hsa-miR-3916, hsa-miR-181b-5p, hsa-miR-4284, hsa-miR-194-5p, hsa-miR-6893-5p, hsa-miR-3663-5p, hsa-miR-6787-5p, hsa-miR-222-5p, hsa-miR-520e-3p, hsa-miR-26b-5p, hsa-miR-3125, hsa-miR-6848-5p, hsa-miR-221-5p, hsa-miR-3175, hsa-let-7b-3p, hsa-miR-6884-3p, hsa-miR-4437,
hsa-miR-152-5p, hsa-miR-3928-5p, hsa-let-7b-5p, hsa-miR-2110, hsa-miR-548e-5p, hsa-miR-6856-5p, hsa-miR-5002-5p, hsa-miR-16-5p, hsa-miR-597-3p, hsa-miR-6864-5p, hsa-miR-25-3p, hsa-miR-1296-3p, hsa-miR-34a-5p, hsa-miR-4636, hsa-miR-4422, hsa-miR-106a-3p, hsa-miR-6814-5p, hsa-miR-6890-5p, hsa-miR-5088-5p, hsa-miR-4531, hsa-let-7d-5p, hsa-miR-24-3p, hsa-miR-20b-5p, hsa-miR-208b-5p, hsa-miR-182-3p,
hsa-miR-6777-5p, hsa-miR-539-5p, hsa-miR-6847-5p, hsa-miR-638, hsa-let-7f-1-3p, hsa-miR-30b-5p, hsa-miR-454-3p, hsa-miR-302b-3p, hsa-miR-7106-5p, hsa-miR-381-3p, hsa-miR-4776-3p, hsa-miR-4725-3p, hsa-miR-4645-5p, hsa-miR-5194, hsa-miR-3617-3p, hsa-miR-26a-5p, hsa-miR-4789-5p, hsa-miR-4718, hsa-miR-4434, hsa-miR-544a, hsa-miR-107, hsa-miR-4716-3p, hsa-miR-8085, hsa-miR-6799-5p, hsa-miR-5006-5p,
hsa-miR-6803-3p, hsa-miR-6889-5p, hsa-let-7a-3p, hsa-miR-4723-5p, hsa-miR-513a-5p, hsa-miR-6817-5p, hsa-miR-5588-3p, hsa-miR-4728-5p, hsa-miR-7157-5p, hsa-miR-130b-3p, hsa-miR-99a-5p, hsa-miR-4270, hsa-miR-3689b-3p, hsa-miR-6079, hsa-miR-520a-3p, hsa-miR-127-5p, hsa-miR-129-1-3p, hsa-miR-6799-3p, hsa-miR-1267, hsa-miR-519d-3p, hsa-miR-106b-3p, hsa-miR-6068, hsa-miR-6847-3p, hsa-miR-3666, hsa-miR-10a-5p,
hsa-miR-4480, hsa-miR-4697-5p, hsa-miR-6851-5p, hsa-miR-4269, hsa-miR-181c-5p, hsa-miR-98-5p, hsa-miR-6768-5p, hsa-miR-877-3p, hsa-miR-4764-5p, hsa-miR-4458, hsa-miR-186-3p, hsa-miR-516b-3p, hsa-miR-4769-3p, hsa-miR-375-3p, hsa-miR-410-3p, hsa-miR-143-5p, hsa-miR-3173-5p, hsa-miR-1908-5p, hsa-miR-1825, hsa-miR-6732-5p, hsa-miR-129-2-3p, hsa-miR-101-3p, hsa-miR-6842-5p, hsa-miR-548n, hsa-miR-202-3p,
hsa-miR-1277-3p, hsa-miR-4733-5p, hsa-miR-4282, hsa-miR-98-3p, hsa-miR-924, hsa-miR-5582-5p, hsa-miR-2681-5p, hsa-miR-218-1-3p, hsa-miR-2467-3p, hsa-miR-1185-1-3p, hsa-miR-93-5p, hsa-miR-6504-3p, hsa-miR-3163, hsa-miR-3140-3p, hsa-miR-3924, hsa-miR-186-5p, hsa-miR-4706, hsa-miR-940, hsa-miR-760, hsa-miR-4487, hsa-miR-1277-5p, hsa-miR-3197, hsa-miR-3128, hsa-miR-4311, hsa-miR-6867-5p,
hsa-miR-558, hsa-miR-302a-3p, hsa-miR-663a, hsa-miR-513c-3p, hsa-miR-548z, hsa-miR-185-3p, hsa-miR-6129, hsa-miR-377-5p, hsa-miR-3944-5p, hsa-miR-6754-5p, hsa-miR-3179, hsa-miR-302e, hsa-miR-548ac, hsa-miR-1185-2-3p, hsa-miR-4310, hsa-miR-4469, hsa-miR-4328, hsa-miR-511-3p, hsa-miR-30c-5p, hsa-miR-4644, hsa-miR-192-3p, hsa-miR-5698, hsa-miR-4675, hsa-miR-7152-5p, hsa-miR-27a-3p,
hsa-miR-6775-3p, hsa-miR-548aj-3p, hsa-miR-4510, hsa-miR-6731-5p, hsa-miR-4673, hsa-miR-6887-5p, hsa-miR-361-5p, hsa-miR-516a-3p, hsa-miR-4755-3p, hsa-miR-497-3p, hsa-miR-6785-5p, hsa-miR-3612, hsa-miR-27b-3p, hsa-miR-92b-5p, hsa-miR-4727-5p, hsa-miR-4277, hsa-miR-4295, hsa-miR-6808-5p, hsa-miR-504-3p, hsa-miR-4801, hsa-miR-2114-5p, hsa-let-7f-5p, hsa-let-7g-5p, hsa-miR-7155-3p, hsa-miR-15a-5p,
hsa-miR-520b-3p, hsa-miR-5195-3p, hsa-miR-4677-3p, hsa-miR-301a-3p, hsa-miR-424-5p, hsa-miR-512-3p, hsa-miR-122-5p, hsa-miR-4441, hsa-miR-208a-5p, hsa-miR-1178-3p, hsa-miR-4659b-3p, hsa-miR-3180, hsa-miR-6752-5p, hsa-miR-32-5p, hsa-miR-203a-3p, hsa-miR-5580-5p, hsa-miR-548j-3p, hsa-miR-637, hsa-miR-1237-5p, hsa-miR-103a-3p, hsa-miR-3136-3p, hsa-miR-6779-5p, hsa-miR-6846-5p, hsa-miR-6843-3p, hsa-miR-603,
hsa-miR-423-5p, hsa-miR-363-3p, hsa-miR-3652, hsa-miR-30b-3p, hsa-let-7f-2-3p, hsa-miR-6849-3p, hsa-miR-4283, hsa-miR-6499-3p, hsa-miR-6758-5p, hsa-miR-548t-5p, hsa-miR-1303, hsa-miR-497-5p, hsa-miR-421, hsa-miR-367-3p, hsa-miR-23b-3p, hsa-miR-4651, hsa-miR-374a-3p, hsa-miR-130a-3p, hsa-miR-181d-5p

microRNA set: protein tyrosine/serine/threonine phosphatase activity (GO:0008138)
